microRNA set: GO0015870 acetylcholine transport
Species: Rattus norvegicus
Database: miEAA, miRWalk GO mature

microRNAs (5):
- rno-miR-15b-5p
- rno-miR-16-5p
- rno-miR-195-5p
- rno-miR-214-3p
- rno-miR-322-5p
